regulation of mitotic cell cycle phase transition
Homo sapiens, Harmonizome dataset GO Biological Process Annotations 2025

Any process that modulates the frequency, rate or extent of mitotic cell cycle phase transition. (Gene Ontology, GO_1901990)

Link: http://amigo.geneontology.org/amigo/term/GO:1901990
Set type: biological process
Association: gene-biological process associations from curated gene annotations
Measurement: association by literature curation

Genes (89):
- ACTL6A (actin like 6A)
- ACTL6B (actin like 6B)
- AMBRA1 (autophagy and beclin 1 regulator 1)
- ANLN (anillin, actin binding protein)
- APPL1 (adaptor protein, phosphotyrosine interacting with PH domain and leucine zipper 1)
- APPL2 (adaptor protein, phosphotyrosine interacting with PH domain and leucine zipper 2)
- ARID1A (AT-rich interaction domain 1A)
- ARID1B (AT-rich interaction domain 1B)
- ARID2 (AT-rich interaction domain 2)
- AURKA (aurora kinase A)
- BCL7A (BAF chromatin remodeling complex subunit BCL7A)
- BCL7B (BAF chromatin remodeling complex subunit BCL7B)
- BCL7C (BAF chromatin remodeling complex subunit BCL7C)
- BRD7 (bromodomain containing 7)
- CCNH (cyclin H)
- CDC14A (cell division cycle 14A)
- CDC14C (cell division cycle 14C)
- CDC23 (cell division cycle 23)
- CDC6 (cell division cycle 6)
- CDK2 (cyclin dependent kinase 2)
- CDK3 (cyclin dependent kinase 3)
- CDK4 (cyclin dependent kinase 4)
- CDK6 (cyclin dependent kinase 6)
- CDK7 (cyclin dependent kinase 7)
- CDKN1B (cyclin dependent kinase inhibitor 1B)
- CDKN2A (cyclin dependent kinase inhibitor 2A)
- CDKN2B (cyclin dependent kinase inhibitor 2B)
- CDKN2C (cyclin dependent kinase inhibitor 2C)
- CDKN2D (cyclin dependent kinase inhibitor 2D)
- CDPF1 (cysteine rich DPF motif domain containing 1)
- CENPE (centromere protein E)
- CENPF (centromere protein F)
- CUL3 (cullin 3)
- DDB1 (damage specific DNA binding protein 1)
- DPF1 (double PHD fingers 1)
- DPF2 (double PHD fingers 2)
- DPF3 (double PHD fingers 3)
- E2F1 (E2F transcription factor 1)
- ERCC2 (ERCC excision repair 2, TFIIH core complex helicase subunit)
- ERCC3 (ERCC excision repair 3, TFIIH core complex helicase subunit)
- HECW2 (HECT, C2 and WW domain containing E3 ubiquitin protein ligase 2)
- ID2 (inhibitor of DNA binding 2)
- INO80 (INO80 complex ATPase subunit)
- KCNH5 (potassium voltage-gated channel subfamily H member 5)
- KIF14 (kinesin family member 14)
- KLF11 (KLF transcription factor 11)
- KLHL18 (kelch like family member 18)
- KNTC1 (kinetochore associated 1)
- MAD2L1BP (MAD2L1 binding protein)
- MAP3K20 (mitogen-activated protein kinase kinase kinase 20)
- MNAT1 (MNAT1 component of CDK activating kinase)
- NEK11 (NIMA related kinase 11)
- NEK6 (NIMA related kinase 6)
- NPM2 (nucleophosmin/nucleoplasmin 2)
- PBRM1 (polybromo 1)
- PHF10 (PHD finger protein 10)
- PKD1 (polycystin 1, transient receptor potential channel interacting)
- PLK1 (polo like kinase 1)
- PLK5 (polo like kinase 5 (inactive))
- POTEF (POTE ankyrin domain family member F)
- PPP1R9B (protein phosphatase 1 regulatory subunit 9B)
- PPP2CA (protein phosphatase 2 catalytic subunit alpha)
- PSME1 (proteasome activator subunit 1)
- PSME2 (proteasome activator subunit 2)
- PSME3 (proteasome activator subunit 3)
- PTPN6 (protein tyrosine phosphatase non-receptor type 6)
- RGCC (regulator of cell cycle)
- RIOK2 (RIO kinase 2)
- SIRT2 (sirtuin 2)
- SMARCA2 (SWI/SNF related BAF chromatin remodeling complex subunit ATPase 2)
- SMARCA4 (SWI/SNF related BAF chromatin remodeling complex subunit ATPase 4)
- SMARCB1 (SWI/SNF related BAF chromatin remodeling complex subunit B1)
- SMARCC1 (SWI/SNF related BAF chromatin remodeling complex subunit C1)
- SMARCC2 (SWI/SNF related BAF chromatin remodeling complex subunit C2)
- SMARCD1 (SWI/SNF related BAF chromatin remodeling complex subunit D1)
- SMARCD2 (SWI/SNF related BAF chromatin remodeling complex subunit D2)
- SMARCD3 (SWI/SNF related BAF chromatin remodeling complex subunit D3)
- SMARCE1 (SWI/SNF related BAF chromatin remodeling complex subunit E1)
- TCF7L1 (transcription factor 7 like 1)
- TFAP4 (transcription factor AP-4)
- TM4SF5 (transmembrane 4 L six family member 5)
- TMEM14B (transmembrane protein 14B)
- UBD (ubiquitin like modifier D)
- UBE2C (ubiquitin conjugating enzyme E2 C)
- XPC (XPC complex subunit, DNA damage recognition and repair factor)
- ZFP36L1 (ZFP36 like 1 zinc finger CCCH-type)
- ZFP36L2 (ZFP36 like 2 zinc finger CCCH-type)
- ZNF367 (zinc finger protein 367)
- ZW10 (zw10 kinetochore protein)
